GO term: negative regulation of telomere maintenance in response to DNA damage
Species: Mus musculus
Database: Gene Ontology annotations
Description: Any process that stops, prevents or reduces the frequency, rate or extent of telomere maintenance in response to DNA damage.
Identifier: GO:1904506
Synonyms: down regulation of DNA damage response, telomere maintenance; down regulation of telomere maintenance in response to DNA damage; down-regulation of DNA damage response, telomere maintenance; down-regulation of telomere maintenance in response to DNA damage; downregulation of DNA damage response, telomere maintenance; downregulation of telomere maintenance in response to DNA damage
Parent terms: is a negative regulation of telomere maintenance; is a negative regulation of response to stimulus; is a regulation of telomere maintenance in response to DNA damage
Regulates: negatively regulates telomere maintenance in response to DNA damage
Child terms with annotated genes: negative regulation of protection from non-homologous end joining at telomere (2)
Aspect: biological process
Evidence codes: IMP mutant phenotype

Genes annotated directly (1):
- Rtel1 (regulator of telomere elongation helicase 1): involved in, IMP PMID:22579284

Further genes annotated to more specific terms (2):
Ercc1 Ercc4
